Set: PMC3253886 F4
Species: Homo sapiens
Database: Enrichr library PFOCR Pathways 2023
Study: PMC3253886
Set type: genes read from a pathway figure of a published paper
Resource: https://pfocr.wikipathways.org/

Genes (19):
IFNA2 IFNA15 IFNA11 IRF3 IFNA9 IFNA4 IFNA1 IL10 IFNA16 TLR3 IFNA12 IFNA13 IFNA6 IRF7 IFNA7 IFNA5 MAVS IFNAB IFNA14
